# Gldn

Organism: Mus musculus
Source: miEAA, miRTarBase mature

microRNAs (3):
- mmu-miR-432
- mmu-miR-470-5p
- mmu-miR-5101
